Organism: Schizosaccharomyces pombe
Source: Gene Ontology annotations
Aspect: biological process
Evidence codes: IDA direct assay

Genes annotated directly (2):
- suc22 (ribonucleotide reductase small subunit Suc22): involved in, IDA PMID:16317005
- cdc22 (ribonucleoside reductase large subunit Cdc22): involved in, IDA PMID:16317005

Further genes annotated to more specific terms (1):
ura6

GO term: CDP metabolic process
The chemical reactions and pathways involving CDP, cytidine (5'-)diphosphate.
Identifier: GO:0046704
Synonyms: CDP metabolism
Parent terms: is a pyrimidine ribonucleoside diphosphate metabolic process; is a pyrimidine ribonucleotide metabolic process
Child terms with annotated genes: CDP biosynthetic process (1)
